FBL
Homo sapiens, miEAA, miRTarBase mature

microRNAs (3):
- hsa-miR-324-5p
- hsa-miR-20a-5p
- hsa-miR-181b-5p
